LINC00603
Homo sapiens, Enrichr library lncHUB lncRNA Co-Expression

Set type: genes whose expression correlates most with the named gene across public RNA-seq samples
Resource: https://amp.pharm.mssm.edu/lnchub/

Genes (100):
- ACTN1 (actinin alpha 1)
- ALKBH5 (alkB homolog 5, RNA demethylase)
- AOPEP (aminopeptidase O (putative))
- ARHGAP10 (Rho GTPase activating protein 10)
- ASB2 (ankyrin repeat and SOCS box containing 2)
- BAG2 (BAG cochaperone 2)
- BICD2 (BICD cargo adaptor 2)
- BMP1 (bone morphogenetic protein 1)
- BTG4 (BTG anti-proliferation factor 4)
- C1QTNF2 (C1q and TNF related 2)
- C22orf23 (chromosome 22 open reading frame 23)
- CASQ2 (calsequestrin 2)
- CKAP2L (cytoskeleton associated protein 2L)
- CLCA2 (chloride channel accessory 2)
- CNN1 (calponin 1)
- COL4A2 (collagen type IV alpha 2 chain)
- COL6A2 (collagen type VI alpha 2 chain)
- COLGALT1 (collagen beta(1-O)galactosyltransferase 1)
- COPS3 (COP9 signalosome subunit 3)
- COPZ2 (coat protein complex I subunit zeta 2)
- DCAF12L2 (DDB1 and CUL4 associated factor 12 like 2)
- DNAJC21 (DnaJ heat shock protein family (Hsp40) member C21)
- DSC3 (desmocollin 3)
- EHBP1L1 (EH domain binding protein 1 like 1)
- EHD2 (EH domain containing 2)
- EIF5A2 (eukaryotic translation initiation factor 5A2)
- EOGT (EGF domain specific O-linked N-acetylglucosamine transferase)
- FAM180B (family with sequence similarity 180 member B)
- FANCE (FA complementation group E)
- FHL3 (four and a half LIM domains 3)
- FLII (FLII actin remodeling protein)
- FLNA (filamin A)
- FRMD6 (FERM domain containing 6)
- FZD6 (frizzled class receptor 6)
- GID4 (GID complex subunit 4 homolog)
- GPR21 (G protein-coupled receptor 21)
- GPR87 (G protein-coupled receptor 87)
- HECA (HECA ribonucleoprotein granule regulator)
- HMCN2 (hemicentin 2)
- HTR1B (5-hydroxytryptamine receptor 1B)
- ITGA7 (integrin subunit alpha 7)
- ITGB1BP2 (integrin subunit beta 1 binding protein 2)
- IZUMO1R (IZUMO1 receptor, JUNO)
- JAG1 (jagged canonical Notch ligand 1)
- JOSD1 (Josephin domain containing 1)
- JPH2 (junctophilin 2)
- KANK2 (KN motif and ankyrin repeat domains 2)
- KCNMB1 (potassium calcium-activated channel subfamily M regulatory beta subunit 1)
- KRT17 (keratin 17)
- LRP12 (LDL receptor related protein 12)
- LTBP1 (latent transforming growth factor beta binding protein 1)
- LYLDT1 (lysosomal-lipid droplet tether 1)
- MAPK7 (mitogen-activated protein kinase 7)
- MED10 (mediator complex subunit 10)
- MED15 (mediator complex subunit 15)
- MFAP4 (microfibril associated protein 4)
- MICALL1 (MICAL like 1)
- MSANTD3 (Myb/SANT DNA binding domain containing 3)
- MYL9 (myosin light chain 9)
- MYLK (myosin light chain kinase)
- MYOCD (myocardin)
- NECTIN1 (nectin cell adhesion molecule 1)
- NPBWR1 (neuropeptides B and W receptor 1)
- NT5M (5',3'-nucleotidase, mitochondrial)
- OTULIN (OTU deubiquitinase with linear linkage specificity)
- P3H1 (prolyl 3-hydroxylase 1)
- P4HA3 (prolyl 4-hydroxylase subunit alpha 3)
- PDLIM7 (PDZ and LIM domain 7)
- PEDS1 (plasmanylethanolamine desaturase 1)
- PHLDB2 (pleckstrin homology like domain family B member 2)
- PKP1 (plakophilin 1)
- PLEKHO1 (pleckstrin homology domain containing O1)
- PRR32 (proline rich 32)
- PSMD2 (proteasome 26S subunit ubiquitin receptor, non-ATPase 2)
- PTGFRN (prostaglandin F2 receptor inhibitor)
- RAB23 (RAB23, member RAS oncogene family)
- RAI14 (retinoic acid induced 14)
- RASL12 (RAS like family 12)
- RCN3 (reticulocalbin 3)
- SELENOM (selenoprotein M)
- SEPTIN10 (septin 10)
- SHOX2 (SHOX homeobox 2)
- SLMAP (sarcolemma associated protein)
- SNAI2 (snail family transcriptional repressor 2)
- SPHK1 (sphingosine kinase 1)
- TAGLN (transgelin)
- TENM2 (teneurin transmembrane protein 2)
- TEX29 (testis expressed 29)
- TMEM11 (transmembrane protein 11)
- TMTC3 (transmembrane O-mannosyltransferase targeting cadherins 3)
- TNC (tenascin C)
- TOP3A (DNA topoisomerase III alpha)
- TP63 (tumor protein p63)
- TPM2 (tropomyosin 2)
- TPM4 (tropomyosin 4)
- TUBB6 (tubulin beta 6 class V)
- ULBP2 (UL16 binding protein 2)
- YBX3 (Y-box binding protein 3)
- ZNF18 (zinc finger protein 18)
- ZNF367 (zinc finger protein 367)
